GO term: regulation of blood pressure
Species: Canis lupus familiaris
Database: Gene Ontology annotations
Description: Any process that modulates the force with which blood travels through the circulatory system. The process is controlled by a balance of processes that increase pressure and decrease pressure.
Identifier: GO:0008217
Synonyms: blood pressure regulation
Parent terms: is a regulation of biological quality; part of blood circulation
Child terms with annotated genes: regulation of systemic arterial blood pressure (42); regulation of lung blood pressure (1); negative regulation of blood pressure (14); positive regulation of blood pressure (10)
Aspect: biological process
Evidence codes: IBA biological aspect of ancestor; IEA electronic annotation; ISS sequence or structural similarity

Genes annotated directly (4):
- A0A8I3Q141: involved in, IEA; IBA
- NPPA (natriuretic peptide A): involved in, ISS
- AGTR1 (angiotensin II receptor type 1): involved in, IBA
- UTS2B (urotensin 2B): involved in, IEA; IBA

Genes annotated directly: involved in, IEA (25):
- ACE (angiotensin I converting enzyme)
- ADRA1A (adrenoceptor alpha 1A)
- AGT (angiotensinogen)
- AGTR2 (angiotensin II receptor type 2)
- AVPR1A (arginine vasopressin receptor 1A)
- AVPR1B (arginine vasopressin receptor 1B)
- CORIN (corin, serine peptidase)
- DRD5 (dopamine receptor D5)
- EDNRA (endothelin receptor type A)
- EDNRB (endothelin receptor type B)
- EMILIN1 (elastin microfibril interfacer 1)
- ENPEP (glutamyl aminopeptidase)
- GCH1 (GTP cyclohydrolase 1)
- GNA11 (G protein subunit alpha 11)
- GNA12 (G protein subunit alpha 12)
- GNA13 (G protein subunit alpha 13)
- KCNQ1 (potassium voltage-gated channel subfamily Q member 1)
- LNPEP (leucyl and cystinyl aminopeptidase)
- LRP5 (LDL receptor related protein 5)
- NPR1 (natriuretic peptide receptor 1)
- P2RX4 (purinergic receptor P2X 4)
- REN (renin)
- UTS2R (urotensin 2 receptor)
- WNK1 (WNK lysine deficient protein kinase 1)
- WNK4 (WNK lysine deficient protein kinase 4)

Further genes annotated to more specific terms (43):
A0A8I3MKX3 A0A8I3P5C4 ACE2 ADM ADM2 ADM5 ADRB1 ADRB2 ADRB3 ANPEP ATP6AP2 AVP AVPR2 BMPR2 CARTPT CPA3 DDAH1 EDN1 EDN2 EDN3 F2R F2RL1 GLP1R GPR37L1 GSK3A
ID2 KCNK3 KLK1 KLK2 NOS1 NOS2 NOS3 NPPB OR51E2 OXTR PDE1C PRCP QRFP RNLS SCPEP1 SERPINF2 TAC3 TBXA2R
